# KU-0060648

Organism: Homo sapiens
Source: DGIdb

Targets (6):
- PIK3CD (phosphatidylinositol-4,5-bisphosphate 3-kinase catalytic subunit delta): inhibitor; GuideToPharmacology
- PIK3CG (phosphatidylinositol-4,5-bisphosphate 3-kinase catalytic subunit gamma): inhibitor; GuideToPharmacology
- ATM (ATM serine/threonine kinase): CIViC
- PRKDC (protein kinase, DNA-activated, catalytic subunit): inhibitor; DTC, GuideToPharmacology
- PIK3CA (phosphatidylinositol-4,5-bisphosphate 3-kinase catalytic subunit alpha): inhibitor; GuideToPharmacology
- PIK3CB (phosphatidylinositol-4,5-bisphosphate 3-kinase catalytic subunit beta): inhibitor; GuideToPharmacology
